BILOBETIN
Homo sapiens, Probes & Drugs

Targets (4):
- BACE1 (beta-secretase 1): biochemical pActivity 5.7
- MMP9 (matrix metallopeptidase 9): biochemical pActivity 4.99
- APP (amyloid beta precursor protein): biochemical pActivity 5.33
- REP: biochemical pActivity 4.14
